nucleotidyltransferase activity
Rattus norvegicus, Gene Ontology annotations

Catalysis of the transfer of a nucleotidyl group from one compound (donor) to another (acceptor).

Identifier: GO:0016779
Parent terms: is a transferase activity, transferring phosphorus-containing groups
Child terms with annotated genes: polyribonucleotide nucleotidyltransferase activity (1); deoxycytidyl transferase activity (1); DNA polymerase activity (30); L-threonylcarbamoyladenylate synthase activity (1); adenylyltransferase activity (32); cytidylyltransferase activity (11); guanylyltransferase activity (8); uridylyltransferase activity (8); RNA polymerase activity (28); template-free RNA nucleotidyltransferase activity (1); diadenylate cyclase activity (1); cyclic GMP-AMP synthase activity (1)
Aspect: molecular function
Evidence codes: IEA electronic annotation; ISO sequence orthology; ISS sequence or structural similarity

Genes annotated directly (3):
- Mocs3 (molybdenum cofactor synthesis 3): enables, IEA; ISO
- Nudt5 (nudix hydrolase 5): enables, ISS; ISO
- Thg1l (tRNA-histidine guanylyltransferase 1-like): enables, ISO

Genes annotated directly: enables, IEA (27):
- Rev1 (REV1, DNA directed polymerase)
- Oas1b (2-5 oligoadenylate synthetase 1B)
- Tut4 (terminal uridylyl transferase 4)
- Oas1e (2'-5' oligoadenylate synthetase 1E)
- Oas1k (2 ' -5 ' oligoadenylate synthetase 1K)
- Oasl (2'-5'-oligoadenylate synthetase-like)
- LOC100911093 (CCA tRNA nucleotidyltransferase 1, mitochondrial-like)
- Polm (DNA polymerase mu)
- Papolb (poly(A) polymerase beta)
- Oas1f (2 ' -5 ' oligoadenylate synthetase 1F)
- Polb (DNA polymerase beta)
- Nmnat1 (nicotinamide nucleotide adenylyltransferase 1)
- Trnt1 (tRNA nucleotidyl transferase 1)
- Oas3 (2'-5'-oligoadenylate synthetase 3)
- Oas1a (2'-5' oligoadenylate synthetase 1A)
- Papola (poly (A) polymerase alpha)
- Nmnat3 (nicotinamide nucleotide adenylyltransferase 3)
- AABR07043115.1
- Papolg (poly(A) polymerase gamma)
- Dntt (DNA nucleotidylexotransferase)
- Oasl2 (2'-5' oligoadenylate synthetase-like 2)
- Oas1i (2 ' -5 ' oligoadenylate synthetase 1I)
- Poll (DNA polymerase lambda)
- Ctu1 (cytosolic thiouridylase subunit 1)
- Tut7 (terminal uridylyl transferase 7)
- Ctu2 (cytosolic thiouridylase subunit 2)
- Oas2 (2'-5' oligoadenylate synthetase 2)

Further genes annotated to more specific terms (93):
Uap1l2 Coasy Ptges3 Polg Crcp Pcyt1a Pnpt1 Kars1 Dkc1 Tent4b Gars1 Fpgt Polq Polr3h Polr3k Tent4a Terc Polr2i Papss1 Selenoo Pold4 LOC134479640 Rev3l Yrdc Tert
Poli Uap1l1 Polr2b Rtcb Polh Polrmt Polr2sl1 Pcyt1b Adcy7 Tent5a Mtpap Polr2a Cgas Tent5b Crppa Flad1 Gphn Ficd Tep1 Nmnat2 Poln Zbtb8os Prim2 Galt Cds2
Polg2 Polr1b Polr1c Gdpgp1 Terf2 Tent5c Primpol Polr2c Pola1 Polr1h Tut1 Rngtt Terf1 Polr2e Cds1 Polk Uap1 Cmas Polr2k Fhit Pcyt2 Pola2 Haus3 Phka1 Polr3b
Tent5d Polr2f LOC120098305 Tent2 Polr3a Polr1d Ugp2 Polr1a Pold1 Polr2j Tamm41 Polr2l Pole Polr2h Papss2 AABR07027267.1 Pold3 Prim1
